Organism: Mus musculus
Source: miEAA, miRWalk GO mature

microRNAs (4):
mmu-miR-758-3p, mmu-miR-26a-5p, mmu-miR-7b-5p, mmu-miR-15a-5p

microRNA set: GO0090005 negative regulation of establishment of protein localization in plasma membrane
